Organism: Danio rerio
Source: Gene Ontology annotations
Aspect: cellular component
Evidence codes: IBA biological aspect of ancestor; IEA electronic annotation

Genes annotated directly (3):
- pold3: part of, IEA; IBA
- pold2: part of, IBA
- pold4: part of, IBA

GO term: delta DNA polymerase complex
A multimeric DNA polymerase enzyme complex which differs in composition amongst species; in humans it is a heterotetramer of four subunits of approximately 125, 50, 68 and 12kDa, while in S. cerevisiae, it has three different subunits which form a heterotrimer, and the active enzyme is a dimer of this heterotrimer. Functions in DNA replication, mismatch repair and excision repair.
Identifier: GO:0043625
Synonyms: delta-DNA polymerase complex
Parent terms: is a DNA polymerase complex; is a nuclear protein-containing complex; part of nuclear replisome
